# arthralgia

Organism: Homo sapiens
Source: Harmonizome dataset HPO Gene-Disease Associations
Set type: phenotype
Association: gene-phenotype associations by mapping disease genes to disease phenotypes
Measurement: association by data aggregation

Joint pain. (Human Phenotype Ontology, HP_0002829)

Genes (108):
CCR6 PTPN22 MMP2 HLA-DPB1 TRPS1 IL12B LMNA PIGT CTNNB1 IL12RB2 STING1 HPGD C1R CHST3 IL10 COL2A1 LIMK1 TNFRSF13C ANKH COL9A2 TREX1 TNFRSF13B LRBA PSTPIP1 RFC2
IL2RA ASAH1 AIP NOD2 COL9A3 MAFB ABCG8 GLA IL2RB PTPN2 EPOR GTF2I COL11A1 COL9A1 TNFRSF1A CLIP2 TNXB PHEX CD247 CAV1 MEFV MS4A1 MATN3 IL23R C4A
JAK2 ZMPSTE24 HLA-B NOTCH2 HJV CR2 IRF5 HGD IL6 NLRP12 BAZ1B COMP PRTN3 SEPTIN9 LMNB2 GNPTG IL1RN TYK2 MLX FAS STAT4 LPIN2 TET2 HLA-DRB1 CTLA4
MVK MIF CCN2 GTF2IRD1 PSMB8 ICOS CD81 PRKCD LEMD3 ANKRD55 SLC40A1 TRAPPC2 NLRP3 HMBS CPOX SLC26A2 HAMP APC HBB TBL2 TNFSF12 MPL COL11A2 SLCO2A1 PLCG2
ABCG5 CD19 TREM2 TLR4 TYROBP NFKB2 ELN PRKAR1A

Link: http://compbio.charite.de/hpoweb/showterm?id=HP:0002829
